Organism: Sus scrofa
Source: Gene Ontology annotations
Aspect: biological process
Evidence codes: IBA biological aspect of ancestor

Genes annotated directly (3):
- KIF11 (kinesin family member 11): involved in, IBA
- KIF21B (kinesin family member 21B): involved in, IBA
- KIF4A (kinesin family member 4A): involved in, IBA

Further genes annotated to more specific terms (5):
MAP10, AURKB, RACGAP1, PRC1, KIF23

GO term: spindle elongation
The cell cycle process in which the distance is lengthened between poles of the spindle.
Identifier: GO:0051231
Parent terms: is a microtubule-based process; is a cell cycle process; part of spindle organization; part of nuclear chromosome segregation
Child terms with annotated genes: mitotic spindle elongation (6)
